Organism: Gallus gallus
Source: Gene Ontology annotations
Aspect: biological process
Evidence codes: IEA electronic annotation

Genes annotated directly (1):
- MPP5 (membrane palmitoylated protein 5): involved in, IEA

GO term: protein localization to myelin sheath abaxonal region
Any process in which a protein is transported to, and/or maintained in, the abaxonal region of the myelin sheath. The abaxonal region is the region of the myelin sheath furthest from the axon.
Identifier: GO:0035750
Synonyms: protein localisation to myelin sheath abaxonal region
Parent terms: is a intracellular protein localization
